CCG215022
Homo sapiens, Probes & Drugs

Targets (4):
- GRK1 (G protein-coupled receptor kinase 1): biochemical pActivity 5.41
- GRK2 (G protein-coupled receptor kinase 2): biochemical pActivity 6.82; cellular pActivity 6.82
- GRK5 (G protein-coupled receptor kinase 5): biochemical pActivity 6.48
- ROCK1 (Rho associated coiled-coil containing protein kinase 1): biochemical pActivity 7.96
